Organism: Homo sapiens
Source: Harmonizome dataset PANTHER Pathways
Set type: pathway
Association: protein-pathway associations from curated pathways
Measurement: association by literature curation

Genes (27):
- GNAI1 (G protein subunit alpha i1)
- SNAP23 (synaptosome associated protein 23)
- HTR1E (5-hydroxytryptamine receptor 1E)
- VAMP2 (vesicle associated membrane protein 2)
- SNAP25 (synaptosome associated protein 25)
- PRKX (protein kinase cAMP-dependent X-linked catalytic subunit)
- SNAP29 (synaptosome associated protein 29)
- GNAO1 (G protein subunit alpha o1)
- HTR1A (5-hydroxytryptamine receptor 1A)
- GNAI3 (G protein subunit alpha i3)
- PRKAR2B (protein kinase cAMP-dependent type II regulatory subunit beta)
- STX3 (syntaxin 3)
- ADCY7 (adenylate cyclase 7)
- PRKACA (protein kinase cAMP-activated catalytic subunit alpha)
- GNAI2 (G protein subunit alpha i2)
- PRKACG (protein kinase cAMP-activated catalytic subunit gamma)
- HTR1F (5-hydroxytryptamine receptor 1F)
- SLC6A4 (solute carrier family 6 member 4)
- PRKACB (protein kinase cAMP-activated catalytic subunit beta)
- PRKAR2A (protein kinase cAMP-dependent type II regulatory subunit alpha)
- VAMP1 (vesicle associated membrane protein 1)
- HTR1B (5-hydroxytryptamine receptor 1B)
- HTR1D (5-hydroxytryptamine receptor 1D)
- KCNK3 (potassium two pore domain channel subfamily K member 3)
- VAMP3 (vesicle associated membrane protein 3)
- ADCY2 (adenylate cyclase 2)
- KCNK9 (potassium two pore domain channel subfamily K member 9)

Gene set: 5HT1 type receptor mediated signaling pathway
Link: http://www.pantherdb.org/pathway/pathDetail.do?clsAccession=P04373
